INSR (insulin receptor)
Homo sapiens, KEA3, STRING library

Content: functional partners from STRING

Associated proteins (2225):
A1BG, A1BG-AS1, AADAT, ABCA1, ABCC4, ABCC8, ABCG2, ABCG5, ABCG8, ABI1, ABI2, ABI3, ABL1, ABLIM1, ACACA, ACACB, ACAN, ACKR3, ACLY, ACOT1, ACOX1, ACOX2, ACOX3, ACP1, ACSL1,
ACSL3, ACSL4, ACTA1, ACTA2, ACTB, ACTC1, ACTG1, ACTG2, ACTN2, ACVR1B, ACVR2B, ADAM10, ADAMTS1, ADAMTS10, ADAMTS15, ADAMTS20, ADAMTS3, ADAMTS4, ADAMTS9, ADCY1, ADCY10, ADCY2, ADCY3, ADCY4, ADCY5,
ADCY6, ADCY7, ADCYAP1R1, ADIPOQ, ADIPOR1, ADIPOR2, ADRB1, ADRB2, ADRB3, AGAP2, AGFG1, AGO2, AGPAT2, AGRN, AGRP, AGT, AGTR1, AGTR2, AHSG, AKT1, AKT1S1, AKT2, AKT3, ALB, ALDH18A1,
ALG1, ALG11, ALG1L1P, ALG1L2, ALG2, ALK, ALPG, ALPI, ALPL, ALPP, AMH, ANGPT1, ANGPT2, ANGPT4, ANGPTL4, ANK1, ANK2, ANK3, ANKHD1, ANKRD13D, ANKRD17, ANKRD46, ANO1, ANO5, ANO6,
AOPEP, AP2A1, APAF1, APC, APC2, APOA1, APOA4, APOB, APOBEC3F, APOBEC3G, APOC1, APOC2, APOC3, APOE, APP, APPL1, APPL2, AR, ARCN1, AREG, ARF1, ARF3, ARF4, ARF5, ARF6,
ARFGEF2, ARHGAP26, ARL1, ARL10, ARL11, ARL13B, ARL14, ARL15, ARL16, ARL17A, ARL17B, ARL3, ARL4A, ARL4C, ARL4D, ARL5A, ARL5B, ARL5C, ARL6, ARL8A, ARL8B, ARL9, ARRB2, ARRDC1, ART1,
ART3, ASH2L, ASPM, ATAD2B, ATF4, ATF6, ATG5, ATG7, ATIC, ATM, ATN1, ATP2A1, ATP2A2, ATP2B1, ATP2B3, ATP2C2, ATP5F1B, ATP6AP1, ATP6V0A1, ATP6V0A2, ATP6V0A4, ATP6V0B, ATP6V0C, ATP6V0D1, ATP6V0D2,
ATP6V0E1, ATP6V0E2, ATP6V1A, ATP6V1B1, ATP6V1B2, ATP6V1C1, ATP6V1C2, ATP6V1D, ATP6V1E1, ATP6V1E2, ATP6V1F, ATP6V1G1, ATP6V1G2, ATP6V1G3, ATP6V1H, ATP7A, ATXN1, ATXN2, ATXN2L, ATXN3, ATXN7, AURKA, AURKB, AXIN1, AXIN2,
AXL, AZI2, AZIN1, B2M, B4GALT6, BACE1, BACH1, BACH2, BAD, BASP1, BAZ1A, BAZ1B, BAZ2A, BAZ2B, BCAM, BCHE, BCKDK, BCL10, BCL11A, BCL2A1, BCL2L1, BCL3, BCO2, BDH1, BDKRB2,
BDNF, BECN1, BGLAP, BHLHA15, BIN1, BIRC5, BIRC6, BLVRA, BLVRB, BMP10, BMP15, BMP2, BMP3, BMP4, BMP5, BMP6, BMP7, BMP8A, BMP8B, BOLA2, BOLA2B, BPTF, BRCA1, BRCA2, BRD2,
BRD3, BRD4, BRDT, BSCL2, BSG, BST2, BUB1B-PAK6, CACNA1A, CACNA1C, CACNA1S, CACUL1, CALCA, CALCR, CALM1, CALM2, CALM3, CALML3, CAMK2A, CAMK2B, CAMK2D, CAMK2G, CAP1, CAP2, CAPN10, CAPNS2,
CAPZB, CARD10, CARD11, CARD14, CARHSP1, CARTPT, CASK, CASKIN2, CASP2, CASP3, CASP9, CASR, CAT, CAV1, CAV2, CAV3, CAVIN1, CBL, CBLB, CBLC, CBLN4, CBX2, CCDC88A, CCL2, CCL5,
CCNA2, CCNB1, CCNC, CCND1, CCND2, CCNE1, CCNE2, CCNG1, CCNH, CCNL1, CCNL2, CCNO, CCNT1, CCR2, CCR5, CCT3, CD19, CD209, CD247, CD27, CD28, CD34, CD38, CD4, CD40,
CD40LG, CD44, CD69, CD79A, CD79B, CD86, CDC25A, CDC25B, CDC34, CDC42, CDC50A, CDH1, CDH11, CDH12, CDH17, CDH18, CDH23, CDH6, CDH8, CDIP1, CDK1, CDK19, CDK2, CDK4, CDK5,
CDK6, CDK7, CDK8, CDKAL1, CDKN1A, CDKN1B, CDKN1C, CDKN2A, CDKN2B, CEACAM1, CEBPA, CEBPB, CEBPD, CELF1, CELF2, CELF3, CELF6, CENPE, CENPS, CERS1, CERS2, CERS3, CERS4, CERS5, CERS6,
CFL1, CFL2, CFTR, CGA, CGB3, CGB7, CGB8, CHAT, CHD7, CHEK1, CHEK2, CHKA, CHKB, CHMP3, CHN1, CHN2, CHRFAM7A, CHRNA10, CHRNA4, CHRNA7, CHRNA9, CIDEB, CIDEC, CISH, CIT,
CITED2, CKM, CLASP1, CLCC1, CLCN1, CLEC3A, CLIC1, CLIC4, CLIC5, CLIC6, CLINT1, CLIP4, CLK1, CLK2, CLK3, CNBD2, CNBP, CNGB1, CNGB3, CNKSR2, COBL, COG3, COL1A1, COL1A2, COL5A2,
COL7A1, COPG2, COQ7, CORT, COX8A, CPE, CPLANE2, CPSF4, CPT1A, CPT1B, CRB1, CRB2, CREB1, CREBBP, CRK, CRKL, CRP, CRTC1, CRTC2, CRX, CS, CSDC2, CSF1, CSF1R, CSF2,
CSF3, CSH1, CSH2, CSK, CSNK1A1, CSNK1G1, CSNK2A1, CSNK2A2, CSNK2B, CTCF, CTLA4, CTNNA1, CTNNB1, CTNND1, CTNND2, CUEDC1, CUL1, CUL3, CUL5, CXCR4, CYC1, CYCS, CYFIP1, CYFIP2, CYP11A1,
CYP17A1, CYP19A1, CYP2A13, CYP2A6, CYP2A7, CYP2F1, CYP2S1, CYP2U1, CYP39A1, CYP7A1, CYP7B1, CYTH1, CYTH2, CYTH3, CYTH4, CYTIP, DAAM1, DAAM2, DAG1, DCN, DCT, DDC, DDR1, DDX1, DDX3X,
DDX41, DDX6, DECR1, DENND1A, DENR, DERL1, DERL2, DERL3, DGAT1, DGAT2, DHCR7, DHDH, DHH, DHRS11, DHX9, DICER1, DIDO1, DIRAS1, DIRAS2, DIRAS3, DIRC3, DLG1, DLG2, DLG3, DLG4,
DLG5, DLK1, DLST, DMC1, DMD, DMP1, DMPK, DMRT1, DMRT2, DMRT3, DNAJC27, DNAJC6, DNASE1, DNASE1L2, DNASE1L3, DNMBP, DNTT, DOK1, DOK2, DOK3, DOK4, DOK5, DOK6, DOK7, DPP4,
DRD2, DRD4, DROSHA, DSG3, DSTN, DTNA, DUSP1, DUSP12, DUSP16, DUSP18, DUSP19, DUSP4, DUSP5, DUSP6, DUSP9, DVL1, DVL2, DVL3, DYRK1A, DYRK1B, DYSF, E2F1, E2F3, E2F4, E2F5,
E2F7, E4F1, ECD, EDA, EDN1, EEF2, EEF2K, EFNA1, EFNA2, EFNA3, EFNA4, EFNA5, EFNB1, EFNB2, EFNB3, EGF, EGFLAM, EGFR, EGR1, EGR2, EGR3, EHD1, EIF2S1, EIF4A1, EIF4E,
EIF4EBP1, EIF4EBP2, EIF4G1, EIF4G2, EIF4G3, ELANE, ELAVL1, ELK3, ELOVL2, ELOVL6, EML4, EMX2, EN1, ENO1, ENPEP, ENPP1, EP300, EPAS1, EPHA1, EPHX2, EPN1, EPS15, ERAS, ERBB2, ERBB3,
ERBB4, ERCC1, EREG, ERLEC1, ERVK-10, ERVK-24, ERVV-1, ERVW-1, ESPN, ESR1, ESR2, ESRRA, ETNK1, ETNK2, ETV6, EVPL, EWSR1, EXOSC4, EYA3, EYS, F10, F3, FABP4, FAM174C, FAS,
FASN, FAU, FBN1, FBN2, FBN3, FBXO11, FBXO24, FBXO32, FCGR1A, FCGR1BP, FCGR2A, FCGRT, FEM1A, FEM1B, FEM1C, FGF1, FGF10, FGF13, FGF16, FGF17, FGF18, FGF19, FGF2, FGF20, FGF21,
FGF22, FGF23, FGF3, FGF4, FGF5, FGF6, FGF7, FGF8, FGF9, FGFR1, FGFR2, FGFR3, FGFR4, FHIT, FHL2, FKBP10, FKBP11, FKBP14, FKBP15, FKBP1A, FKBP1B, FKBP1C, FKBP2, FKBP3, FKBP4,
FKBP5, FKBP6, FKBP7, FKBP8, FKBP9, FLNA, FLNB, FLOT1, FLOT2, FLT1, FLT3, FLT3LG, FLT4, FMN1, FMNL1, FMR1, FN1, FOLH1, FOS, FOXA1, FOXA2, FOXA3, FOXC1, FOXC2, FOXE1,
FOXF2, FOXG1, FOXK2, FOXL2, FOXM1, FOXO1, FOXO3, FOXO4, FOXP2, FOXP3, FRAT1, FRAT2, FRMPD2, FRS2, FRS3, FSHB, FSHR, FST, FTH1, FTO, FURIN, FUS, FXR1, FYN, G6PC1,
G6PD, GAB1, GAB2, GABARAP, GABARAPL1, GABARAPL2, GABBR1, GABBR2, GAD2, GAK, GAP43, GAPDH, GART, GATA1, GATA2, GATA3, GATA4, GATA5, GATA6, GBE1, GCG, GCGR, GCK, GCKR, GCLC,
GDF1, GDF10, GDF11, GDF15, GDF2, GDF3, GDF5, GDF6, GDF7, GDF9, GEM, GET3, GFOD1, GGT1, GGT2P, GGTLC3, GHR, GHRH, GHRHR, GHRL, GHSR, GIGYF1, GIP, GIPR, GJA1,
GJA5, GJB2, GLI3, GLIS3, GLP1R, GLP2R, GNAI1, GNAS, GNB1L, GNMT, GNRH1, GNRHR, GOPC, GP1BA, GPD1, GPD2, GPN2, GPR156, GPR3, GPR4, GPR6, GPR83, GPRC6A, GPT, GPX1,
GPX4, GRAP, GRAP2, GRAPL, GRB10, GRB14, GRB2, GRB7, GRIA3, GRID2IP, GRIP1, GRIP2, GRK2, GRK5, GRK6, GSK3A, GSK3B, GTF2A1L, GTF2B, GTF2H1, GTF2H5, GULP1, GUSB, GYS1, GYS2,
GZMB, H2AZ1, H2AZ2, H3-7, H6PD, HACD1, HACD3, HACE1, HADH, HARS1, HARS2, HBB, HCAR2, HCRT, HDAC1, HDAC2, HDAC3, HELZ2, HERC5, HFE, HGF, HGS, HHEX, HIF1A, HIF3A,
HIP1R, HIPK2, HIPK3, HK1, HLA-A, HLA-B, HLA-C, HLA-DQB1, HLF, HM13, HMCN2, HMGA1, HMGA2, HMGCR, HMGCS1, HMGCS2, HMOX2, HNF1A, HNF1B, HNF4A, HNF4G, HNRNPA1, HNRNPC, HNRNPDL, HNRNPF,
HNRNPH1, HNRNPH2, HOXC9, HPGDS, HPRT1, HRAS, HRG, HSD11B1, HSD17B6, HSD17B8, HSD3B2, HSF1, HSF2, HSF4, HSFX1, HSFX2, HSP90AA1, HSP90AB1, HSP90B1, HSPA1A, HSPA1B, HSPA1L, HSPA2, HSPA4, HSPA5,
HSPA8, HSPA9, HSPB1, HSPB2, HSPBP1, HSPG2, HTN3, HTR2C, HTT, HUNK, IARS1, IDE, IFNB1, IFNG, IFT43, IFT88, IGDCC3, IGF1, IGF1R, IGF2, IGF2BP1, IGF2BP2, IGF2BP3, IGF2R, IGFALS,
IGFBP1, IGFBP2, IGFBP3, IGFBP4, IGFBP5, IGFBP6, IGFBP7, IGHV3-11, IGHV3-15, IGHV3-43D, IGHV4-38-2, IGLL5, IGSF9B, IKBKG, IL10, IL15, IL16, IL1B, IL1R1, IL2, IL3, IL4, IL6, IL6R, IL6ST,
IL7, IL7R, ILKAP, IMMT, INCENP, INHA, INHBA, INHBB, INHBC, INHBE, INPP5B, INPP5D, INPP5E, INPP5J, INPP5K, INPPL1, INS, INS-IGF2, INSIG1, INSIG2, INSRR, IP6K1, IP6K2, IP6K3, IPCEF1,
IPMK, IQUB, IRF1, IRS1, IRS2, IRS4, ISL1, ITGA3, ITGA4, ITGA7, ITGAM, ITGAX, ITGB1, ITGB2, ITGB4, ITGB8, ITIH4, ITPK1, ITPKB, ITPKC, ITSN1, ITSN2, IVNS1ABP, JAG1, JAG2,
JAK1, JAK2, JAK3, JUN, JUP, KALRN, KAT2B, KCNH2, KCNJ1, KCNJ11, KCNJ15, KCNJ2, KCNQ1, KCTD6, KDM3A, KDM5A, KDM6A, KDM6B, KDR, KHDRBS1, KIAA1614, KIF11, KIF12, KIF13A, KIF15,
KIF16B, KIF1B, KIF21A, KIF21B, KIF26A, KIF26B, KIF2C, KIF3A, KIF3B, KIF3C, KIF4B, KIF5A, KIF5B, KIF5C, KIF6, KIF9, KIRREL3, KIT, KITLG, KL, KLF11, KLF14, KLHL29, KLK2, KLK3,
KNG1, KPNB1, KRAS, KRIT1, KRT27, LAD1, LAMP1, LARGE1, LARS1, LCN15, LCP1, LDB3, LDHA, LDLR, LEFTY1, LEFTY2, LEP, LEPR, LFNG, LGALS4, LGR5, LHB, LHCGR, LHX1, LHX2,
LHX3, LHX5, LHX9, LIF, LIG4, LIM2, LIMS1, LIMS2, LIMS3, LIMS4, LIN28A, LIN28B, LIPC, LIPE, LLGL1, LMNA, LMTK2, LMTK3, LNPEP, LNX1, LNX2, LOC102724560, LONRF2, LOX, LPCAT2,
LPIN1, LPL, LRCH4, LRFN2, LRGUK, LRIG1, LRIG2, LRIG3, LRIT1, LRIT3, LRP1, LRP1B, LRPAP1, LRRK2, LTB, LTB4R, LTK, LY6G6C, LY75, MAD2L1, MAF1, MAFA, MAGI3, MAK16, MALRD1,
MALT1, MAMDC4, MAP1LC3A, MAP2K1, MAP2K2, MAP2K5, MAP2K7, MAP3K1, MAP3K15, MAP3K3, MAP3K5, MAP3K6, MAP3K9, MAP4K4, MAPK1, MAPK10, MAPK11, MAPK12, MAPK13, MAPK14, MAPK15, MAPK3, MAPK4, MAPK6, MAPK7,
MAPK8, MAPK8IP1, MAPK9, MAPT, MARCHF1, MARCKS, MATN2, MATN4, MBD3L3, MBD3L4, MBD3L5, MBIP, MBNL1, MBNL2, MBNL3, MC3R, MC4R, MCF2, MDM2, MECOM, MECP2, MED15, MEF2A, MEF2C, MEF2D,
MELK, MEST, MET, MFNG, MGAM, MIB1, MIB2, MICAL2, MICAL3, MITF, MKKS, MKNK2, MLXIP, MLXIPL, MOGAT1, MOGAT2, MOK, MPDZ, MPLKIP, MPP1, MPP2, MPP3, MPP4, MPP7, MRAP,
MRAS, MRPL16, MRPL36, MRPL39, MRPS18B, MRS2, MST1R, MSTN, MT-ND2, MTMR1, MTOR, MTPN, MTUS1, MX2, MXRA5, MYC, MYCBP2, MYCN, MYD88, MYF5, MYF6, MYH1, MYH10, MYH3, MYH4,
MYH6, MYL12A, MYL12B, MYL6B, MYO10, MYO7A, MYO9A, MYO9B, MYOD1, MYOG, MYSM1, NAIP, NAP1L4, NBR1, NCAM1, NCK1, NCK2, NCOA1, NCOR2, NDUFS2, NEB, NEDD4, NEIL1, NEK9, NELL1,
NELL2, NEO1, NETO1, NEU1, NEUROD1, NEUROG3, NF1, NFATC1, NFE2, NFE2L1, NFE2L2, NFE2L3, NFIA, NFIB, NFIX, NFKB1, NFKBIA, NGF, NGFR, NHERF1, NHERF2, NHERF4, NIM1K, NKRF, NKX2-5,
NME8, NODAL, NOL9, NONO, NOS1, NOS3, NOTCH1, NOTCH2, NOTCH2NLA, NOTCH3, NPM1, NPS, NPSR1, NPY, NPY1R, NPY4R, NR0B1, NR0B2, NR1H2, NR1H3, NR1H4, NR1I2, NR2C1, NR2C2, NR3C1,
NR3C2, NR5A1, NRAS, NRBP1, NRG1, NSDHL, NTF3, NTF4, NUMB, NUMBL, NXF1, NXT1, OBSL1, OCA2, OCM2, OCRL, OGA, OGT, OPHN1, OPN1SW, OR2W3, OR4F17, OS9, OSBPL7, OSCAR,
OXTR, P2RX4, PAG1, PAIP1, PAK1, PAK2, PAK3, PAK4, PAK5, PALS1, PALS2, PAPLN, PARD3, PARD3B, PARD6A, PARD6B, PARD6G, PARG, PARP1, PASK, PATJ, PAX2, PAX3, PAX4, PAX6,
PAX7, PBX1, PC, PCF11, PCK1, PCK2, PCSK1, PCSK2, PCSK9, PDAP1, PDE10A, PDE8B, PDGFA, PDGFB, PDGFC, PDGFD, PDGFRA, PDGFRB, PDHA1, PDK1, PDK2, PDK3, PDK4, PDLIM1, PDLIM3,
PDLIM5, PDLIM7, PDP1, PDP2, PDPK1, PDX1, PDYN, PDZD11, PDZD2, PDZD7, PDZK1, PEPD, PERP, PEX5, PFKFB3, PFKL, PGF, PGK1, PGM1, PGR, PHEX, PHIP, PHKA1, PHKA2, PHLPP2,
PI3, PI4KB, PID1, PIDD1, PIGA, PIGF, PIK3C2A, PIK3C2B, PIK3C3, PIK3CA, PIK3CB, PIK3CD, PIK3CG, PIK3R1, PIK3R2, PIK3R3, PIM1, PIM2, PIM3, PIR, PKLR, PKM, PKMYT1, PLA2G1B, PLAGL1,
PLAU, PLCB1, PLCB2, PLCB3, PLCB4, PLCD1, PLCD3, PLCD4, PLCE1, PLCG1, PLCG2, PLCH1, PLCH2, PLCL1, PLCL2, PLCZ1, PLEK, PLEKHG4B, PLEKHJ1, PLIN1, PLK1, PLS3, PLVAP, PNISR, PNPLA2,
PNPLA3, POLB, POLI, POLR2A, POLRMT, POMC, POR, POTEE, POTEF, POTEI, POTEJ, PP2D1, PPARA, PPARD, PPARG, PPARGC1A, PPARGC1B, PPEF1, PPEF2, PPIA, PPID, PPM1A, PPM1B, PPM1D, PPM1E,
PPM1F, PPM1G, PPM1K, PPM1L, PPM1N, PPP1CA, PPP1CB, PPP1CC, PPP1R12B, PPP1R3A, PPP1R3B, PPP1R7, PPP2CA, PPP2CB, PPP2R1A, PPP2R1B, PPP2R2B, PPP2R2D, PPP2R3A, PPP2R3B, PPP2R3C, PPP2R5A, PPP2R5B, PPP2R5C, PPP2R5D,
PPP2R5E, PPP3CA, PPP3CB, PPP3CC, PPP3R1, PPP3R2, PPP4C, PPP4R1, PPP4R3A, PPP4R3B, PPP5C, PPP5D1P, PPP6C, PPRC1, PPTC7, PRCP, PRDM10, PRDM11, PRDM16, PRF1, PRKAA1, PRKAA2, PRKAB1, PRKACA, PRKACB,
PRKACG, PRKAG1, PRKAG2, PRKAG3, PRKCA, PRKCB, PRKCD, PRKCE, PRKCG, PRKCI, PRKCQ, PRKCZ, PRKDC, PRKG1, PRL, PRLHR, PROX1, PRR16, PRR5L, PRRT2, PRUNE1, PSEN1, PSEN2, PSIP1, PSMB9,
PSMD1, PTBP1, PTCH1, PTCH2, PTEN, PTER, PTH, PTK2, PTK2B, PTK7, PTPN1, PTPN11, PTPN12, PTPN13, PTPN14, PTPN18, PTPN2, PTPN20, PTPN21, PTPN22, PTPN23, PTPN3, PTPN4, PTPN5, PTPN6,
PTPN7, PTPN9, PTPRA, PTPRB, PTPRC, PTPRD, PTPRE, PTPRF, PTPRG, PTPRH, PTPRJ, PTPRK, PTPRM, PTPRN, PTPRN2, PTPRO, PTPRQ, PTPRR, PTPRS, PTPRT, PTPRU, PTPRZ1, PYGL, PYGM, R3HDM1,
R3HDM2, RAB10, RAB11A, RAB11B, RAB12, RAB14, RAB25, RAB2A, RAB2B, RAB39A, RAB39B, RAB42, RAB4A, RAB4B, RAB5A, RAB5B, RAB8A, RAB9B, RABGAP1, RABGEF1, RABL2A, RABL2B, RAC1, RAC2, RAC3,
RACK1, RAD51, RAD51B, RAD51C, RAD51D, RAD54B, RAF1, RAG1, RAG2, RALA, RALB, RALBP1, RALGPS1, RALGPS2, RAP1A, RAP1B, RAP2A, RAP2B, RAP2C, RAPGEF1, RAPGEF5, RARRES2, RASA1, RASD1, RASD2,
RASGEF1B, RASGRF1, RASGRF2, RASGRP1, RASGRP2, RASGRP3, RASGRP4, RASL10A, RASL10B, RASL11A, RASL11B, RASL12, RB1, RBFOX1, RBFOX3, RBM34, RBM8A, RBP4, REL, RELL1, REM1, REM2, REN, REPS1, REPS2,
RERE, RERG, RERGL, RESP18, RET, RETN, RFNG, RGS1, RGS10, RGS11, RGS12, RGS13, RGS14, RGS16, RGS17, RGS18, RGS19, RGS2, RGS20, RGS21, RGS3, RGS4, RGS5, RGS6, RGS7,
RGS7BP, RGS8, RGS9, RHBDL3, RHEB, RHEBL1, RHO, RHOA, RHOB, RHOBTB1, RHOBTB2, RHOBTB3, RHOC, RHOD, RHOF, RHOG, RHOH, RHOJ, RHOQ, RHOT1, RHOT2, RHOU, RHOV, RICTOR, RIT1,
RIT2, RLN3, RMDN3, RNASEL, RND1, RND2, RND3, RNF115, ROCK1, RORA, ROS1, RPA2, RPL10, RPL10L, RPL30, RPL32, RPL8, RPLP0, RPP30, RPS13, RPS27A, RPS6, RPS6KA1, RPS6KB1, RPS6KB2,
RPS9, RPTOR, RRAD, RRAS, RRAS2, RREB1, RRM1, RRM2, RSPO1, RXFP1, RXFP2, RXFP3, RXRA, RYK, RYR1, S100B, SAA1, SAMD5, SAMHD1, SAMSN1, SASH1, SASH3, SCAP, SCD, SCD5,
SCGB1D4, SCO1, SCTR, SDHC, SDK2, SEC22C, SEC23A, SEC23B, SELE, SEMA3F, SEPTIN4, SEPTIN6, SEPTIN7, SERPINE1, SESN1, SESN2, SESN3, SETX, SFN, SGCE, SGK1, SGK2, SGK3, SGPP2, SGTA,
SH2B1, SH2B2, SH2B3, SH2D1A, SH2D1B, SH3GL2, SH3GL3, SH3KBP1, SHANK1, SHANK2, SHBG, SHC1, SHC2, SHC3, SHC4, SHH, SIL1, SIRT1, SIRT5, SIVA1, SIX1, SIX5, SKP1, SLC11A1, SLC11A2,
SLC16A1, SLC22A16, SLC25A16, SLC27A1, SLC27A2, SLC27A6, SLC2A1, SLC2A11, SLC2A12, SLC2A13, SLC2A14, SLC2A2, SLC2A3, SLC2A4, SLC2A5, SLC2A6, SLC2A7, SLC2A8, SLC30A7, SLC30A8, SLC3A2, SLC45A1, SLC45A2, SLC45A4, SLC7A5,
SMAD1, SMAD2, SMAD3, SMAD4, SMAD5, SMAD7, SMAD9, SMARCB1, SMG1, SMTNL1, SNAI2, SNAP29, SNAP91, SNCA, SNCG, SNRNP70, SNTA1, SNX1, SNX17, SNX18, SNX2, SNX27, SNX33, SNX4, SNX6,
SNX9, SOCS1, SOCS2, SOCS3, SOCS4, SOCS6, SOCS7, SOD1, SOD2, SOD3, SORBS1, SORBS2, SOS1, SOS2, SOX3, SOX9, SP1, SP3, SPDYA, SPEN, SPNS1, SPNS2, SPNS3, SPP1, SPPL3,
SPRTN, SPRY2, SQSTM1, SRC, SRD5A1, SRD5A2, SREBF1, SREBF2, SRF, SRRM1, SRSF1, SRSF3, SRSF7, SSH1, SST, SSTR1, SSTR5, STAP2, STAR, STAT1, STAT2, STAT3, STAT5A, STAT5B, STAT6,
STAU1, STK11, STK32A, STK32B, STK32C, STK40, STS, STXBP5, STXBP5L, STXBP6, STYK1, STYX, SUGCT, SULT2A1, SULT2B1, SUMO1, SUMO2, SUOX, SYNCRIP, SYNE1, SYNJ1, SYNJ2, SYNJ2BP, SYP, TAB1,
TAF5, TAF6, TAF6L, TAF7, TAF7L, TAMALIN, TANC1, TANC2, TAS2R38, TBC1D1, TBC1D4, TBKBP1, TBP, TBX1, TCF21, TCF3, TCF7L2, TCIRG1, TEAD1, TEK, TELO2, TEX15, TFAM, TFAP2B, TFE3,
TFRC, TGFA, TGFB1, TGFB2, TGFB3, TGFBR1, TGM1, THADA, THRA, THRB, TIE1, TIMELESS, TIMP3, TLR1, TLR10, TLR2, TLR3, TLR4, TLR5, TLR6, TLR7, TLR8, TLR9, TMEM196, TMEM47,
TNC, TNF, TNFRSF25, TNK1, TNK2, TNNT2, TNNT3, TNPO3, TNS1, TNS2, TNS3, TOX3, TP53, TP53RK, TPH2, TPM2, TPMT, TPPP, TPTE, TPTE2, TRAF1, TRAF2, TRAF6, TRAF7, TRAP1,
TRARG1, TRIB1, TRIB2, TRIB3, TRIM23, TRIM5, TRIM50, TRIM72, TRIM73, TRIM74, TRIO, TRIP12, TRPS1, TRRAP, TSC1, TSC2, TSC22D1, TSC22D2, TSC22D3, TSC22D4, TSG101, TSHR, TSPAN8, TSR2, TSSK1B,
TSSK2, TSSK3, TSSK4, TSSK6, TTC32, TTN, TTR, TXNDC9, TXNIP, TYRO3, TYRP1, U2AF1, U2AF1L4, UAP1, UAP1L1, UBA2, UBASH3A, UBC, UBE2A, UBE2B, UBE2C, UBE2D1, UBE2D2, UBE2D3, UBE2D4,
UBE2E1, UBE2E2, UBE2E3, UBE2G1, UBE2I, UBE2J1, UBE2K, UBE2L3, UBE2L6, UBE2N, UBE2O, UBE2R2, UBE2S, UBE2T, UBE2U, UBE2W, UBE2Z, UBE3B, UBR2, UBTF, UCK1, UCK2, UCKL1, UCP1, UCP2,
UGP2, ULK1, ULK2, UNC119, UNC119B, UNC5CL, UNG, UQCRFS1, UROD, USH1C, USH1G, USP19, USP32, USP47, UVRAG, VAPA, VARS1, VASP, VAV1, VAV2, VAV3, VCAN, VDR, VEGFA, VEGFB,
VEGFC, VEGFD, VHL, VHLL, VLDLR, VNN1, VNN2, VNN3P, VPREB1, VPS13B, VPS35, VTN, VWF, WAS, WASL, WDFY2, WDR38, WDR64, WDTC1, WEE1, WEE2, WFS1, WHRN, WIPI1, WIPI2,
WNT1, WNT2, WNT2B, WNT4, WNT5A, WNT9A, WNT9B, WT1, WWP1, WWP2, XBP1, XPO1, XRCC3, XRCC5, YAP1, YARS1, YBX1, YBX2, YBX3, YES1, YTHDF3, YWHAB, YWHAE, YWHAG, YWHAH,
YWHAQ, YWHAZ, ZBTB47, ZDHHC19, ZFAND1, ZFP57, ZFP69, ZFPM2, ZFX, ZFYVE1, ZFYVE19, ZGLP1, ZGRF1, ZNF101, ZNF217, ZNF362, ZNF557, ZNF567, ZNF607, ZNF618, ZNF622, ZNF775, ZNF800, ZRANB1, ZSCAN29
